Organism: Macaca mulatta
Source: Gene Ontology annotations
Aspect: biological process
Evidence codes: IEA electronic annotation

Genes annotated directly (1):
- TBX5 (T-box transcription factor 5): involved in, IEA

GO term: atrioventricular node cell fate commitment
The commitment of cells to atrioventricular (AV) node cell fates and their capacity to differentiate into AV node cells.
Identifier: GO:0060929
Synonyms: AV node cell fate commitment
Parent terms: is a cardiac pacemaker cell fate commitment; part of atrioventricular node cell differentiation
